Set: Purine Ribonucleoside Triphosphate Metabolic Process (GO:0009205)
Species: Homo sapiens
Database: Enrichr library GO Biological Process 2026
Set type: genes annotated to a Gene Ontology biological process
Resource: http://www.geneontology.org/

Genes (33):
ABCC6 AK3 AK4 ATP1A2 ATP1B1 BAD CLPX CTNS EFL1 ENPP1 ENPP3 ENTPD7 FIGNL1 GIMAP7 GNAI3 GTPBP1 HSPA1A HSPA1B HSPA8 LRRK2 MFN1 MYH3 MYH4 MYH6 MYH7
MYH8 NADK NT5E OLA1 OPA1 RAB23 RAN RHOQ
